Tragelaphus strepsiceros: curated Gene Ontology annotations
Source: UniProt-GOA
Evidence codes: ISS sequence or structural similarity

Golgi apparatus (cellular component, GO:0005794)
- P40243 (Major prion protein 2): located in, ISS
- P40242 (Major prion protein 1): located in, ISS

membrane raft (cellular component, GO:0045121)
- P40243: colocalizes with, ISS
- P40242: colocalizes with, ISS

mitochondrial inner membrane (cellular component, GO:0005743)
- MT-CO3 (Cytochrome c oxidase subunit 3): located in, ISS

plasma membrane (cellular component, GO:0005886)
- P40243: located in, ISS
- P40242: located in, ISS

respiratory chain complex IV (cellular component, GO:0045277)
- MT-CO3: part of, ISS

copper ion binding (molecular function, GO:0005507)
- P40243: enables, ISS
- P40242: enables, ISS

cytochrome-c oxidase activity (molecular function, GO:0004129)
- MT-CO3: enables, ISS

respiratory chain complex IV assembly (biological process, GO:0008535)
- MT-CO3: involved in, ISS
